# PMC7073055 F1

Organism: Homo sapiens
Source: Enrichr library PFOCR Pathways 2023
Set type: genes read from a pathway figure of a published paper
Resource: https://pfocr.wikipathways.org/

Genes (15):
BCL2, LAT, STAT3, IL2, LCK, ITK, IL10, MYC, IL9, EZH2, ELL, ZAP70, JAK3, DOK2, IFNGR1

Study: PMC7073055
